Organism: Mus musculus
Source: Mouse Genome Informatics, Mammalian Phenotype annotations of single-gene genotypes

Genes whose perturbation gives this phenotype (24):
- Acsl6 (acyl-CoA synthetase long-chain family member 6): Acsl6<tm1.1Jeme>/Acsl6<tm1.1Jeme> PMID:30401738
- Ada (adenosine deaminase): Ada<tm1Mw>/Ada<tm1Mw> PMID:7731963
- Adk (adenosine kinase): Adk<tm1Bois>/Adk<tm1Bois> PMID:11997462
- Ak1 (adenylate kinase 1): Ak1<tm1Bew>/Ak1<tm1Bew> PMID:11101510
- Ampd1 (adenosine monophosphate deaminase 1): Ampd1<tm1Tm>/Ampd1<tm1Tm> PMID:27896074
- Ampd3 (adenosine monophosphate deaminase 3): Ampd3<tm2a(KOMP)Wtsi>/Ampd3<tm2a(KOMP)Wtsi> PMID:24066180
- Apoe (apolipoprotein E): Apoe<tm1Unc>/Apoe<tm1Unc> PMID:36073366
- cab (cardiac abnormality): cab/cab PMID:3856887
- Csl (citrate synthase like): Csl<tm1(KOMP)Vlcg>/Csl<tm1(KOMP)Vlcg> PMID:31857692
- Lep (leptin): Lep<ob>/Lep<ob> PMID:29551634
- Lepr (leptin receptor): Lepr<db>/Lepr<db> PMID:29551634
- Mthfd1 (methylenetetrahydrofolate dehydrogenase (NADP+ dependent), methenyltetrahydrofolate cyclohydrolase, formyltetrahydrofolate synthase): Mthfd1<Gt(XB175)Byg>/Mthfd1<+> PMID:19033438
- Ndufa1 (NADH:ubiquinone oxidoreductase subunit A1): Ndufa1<tm1.1Nay>/Y PMID:28506826
- Nqo1 (NAD(P)H dehydrogenase, quinone 1): Nqo1<tm1Akj>/Nqo1<tm1Akj> PMID:11309386
- Nt5c1a (5'-nucleotidase, cytosolic IA): Nt5c1a<tm1.1Mhrd>/Nt5c1a<tm1.1Mhrd> PMID:28325731
- Otc (ornithine transcarbamylase): Otc<spf>/Y PMID:1627360
- P2rx2 (purinergic receptor P2X, ligand-gated ion channel, 2): P2rx2<em1Xzl>/P2rx2<+> PMID:33791800
- Pabpn1 (poly(A) binding protein, nuclear 1): Pabpn1<tm1.2Gpvl>/Pabpn1<+> PMID:28575395; Pabpn1<tm2.2Gpvl>/Pabpn1<+> PMID:28575395
- Slc12a8 (solute carrier family 12 (potassium/chloride transporters), member 8): Slc12a8<em1Imai>/Slc12a8<em1Imai> PMID:31131364
- Taldo1 (transaldolase 1): Taldo1<tm1Perl>/Taldo1<tm1Perl> PMID:17003133
- Tpmt (thiopurine methyltransferase): Tpmt<tm1Rlng>/Tpmt<tm1Rlng> PMID:17510427; Tpmt<tm1Rlng>/Tpmt<+> PMID:17510427
- Tymp (thymidine phosphorylase): Tymp<tm1Akiy>/Tymp<tm1Akiy> PMID:12077348; Tymp<tm1Mihi>/Tymp<tm1Mihi> PMID:19028666
- Upp1 (uridine phosphorylase 1): Upp1<tm1Gp>/Upp1<tm1Gp> PMID:15772079; Upp1<tm1Akiy>/Upp1<tm1Akiy> PMID:12077348
- Vps54 (VPS54 GARP complex subunit): Vps54<wr>/Vps54<wr> PMID:210748

Phenotype: abnormal nucleotide metabolism
any anomaly in the chemical reactions and pathways involving a nucleotide, including metabolic, catabolic and biosynthetic processes
Identifier: MP:0003806
Parent terms: is a abnormal metabolism
